Organism: Homo sapiens
Source: Harmonizome dataset DISEASES Experimental Gene-Disease Association Evidence Scores
Set type: disease
Association: gene-disease associations by integrating evidence from experimental studies
Measurement: genetic association by data aggregation from genome-wide association and other genetic association studies

Genes (21):
OPTN, PML, TNFRSF11A, RIN3, NUP205, SLC25A43, CXCR4, UBXN4, PIGN, TBC1D5, PRL, R3HDM1, SHISA9, ZRANB3, LCT, RELCH, DCSTAMP, SMC2, RAB3GAP1, HPSE2, GMPR

Set: hyperostosis
A bone remodeling disease that results in an abnormal growth of located_in bone. (Human Disease Ontology, DOID_205)
